Gene list: 20078854-TableS6b
Species: Homo sapiens
Database: Harmonizome dataset GeneSigDB Published Gene Signatures
Study: PMID:20078854
Link: http://genesigdb.org/genesigdb/signaturedetail.jsp?signatureId=20078854-TableS6b
Set type: PubMedID
Association: gene-PubMedID associations by PubMedID of publication reporting gene signature
Measurement: association by data aggregation

Genes (39):
PMVK HSPA4 PHKB DISC1 GOT2 CMAS SYK UQCRFS1 WWP1 PDHA1 PSME2 ACAT2 SLC71A2 FUS MAD2L1BP ZSWIM8 TERF2IP NDUFS1 TARDBP DERA PSEN1 TUFM HLA-DMB SLC66A3 PTGDR2
SGSH LAIR2 CAMK1 DAPK3 FUBP1 FDPS MSH6 TPP2 ADSS2 SULT1A3 GHITM TOR3A OGT NELL2
